# Microcephaly

Organism: Homo sapiens
Source: Harmonizome dataset DisGeNET Gene-Phenotype Associations
Set type: phenotype
Association: gene-phenotype associations curated from genetic association studies
Measurement: genetic association by data aggregation from genome-wide association and other genetic association studies

OMIM mapping confirmed by DO. [SN]. (Human Disease Ontology, DOID_10907)

Genes (158):
THAP11, TANGO2, NIPBL, EP300, AAR2, DDX3X, PUF60, TTPA, FOXG1, TCF4, TP63, FMN2, ZNF292, LZTR1, TSEN54, COL7A1, BCS1L, ASXL1, RARS2, EXT2, TMEM67, ALG8, POLR3A, BRF1, CSTB,
UBA5, ALG3, PLA2G6, ALG13, MGME1, GRIN2B, CINP, ATR, POC1B, DIAPH1, LRRCC1, KAT6A, DYRK1A, BCL11A, CC2D2A, ARID1A, SPART, OTUD6B, ATP2B3, RAD21, MYCN, SMARCAL1, FLG, DYNC1H1, PEX6,
RAD51, IER3IP1, AFG2A, POGZ, GEMIN4, SMARCA2, ATRX, ERCC8, TMEM87B, ALG1, EFTUD2, KMT2B, NBN, PTCH1, ASPM, MFN2, SMC1A, CNTNAP1, VARS1, AP4B1, SOX11, KIF23, MED13L, MEFV, PQBP1,
CA8, DHX30, NTRK2, PLAA, ROGDI, RALA, ISCA1, SRD5A3, CIT, MTSS2, ASNS, AGTPBP1, MATN4, ARL14EP, TUBB2B, POC1A, UTP23, OVOL2, PRR12, ANKLE2, CENPT, PDHA1, CAMK2B, TBR1, SATB2,
BPTF, TP53, PCDHB4, KNL1, EXOC6B, ENG, VPS13B, KDM2B, GJB2, PPP2R1A, PEX5, MED25, ITPR1, PMM2, SERAC1, TUBB4A, PEX1, FREM2, HNRNPK, MFSD2A, DEAF1, KIAA0586, CTNNB1, HDAC8, CLASP1,
SBDS, KIF1A, ALDH18A1, EXOSC3, MED12, SLC2A1, WWOX, KIF11, KCNJ10, DLG3, HUWE1, VPS11, BORCS5, MECP2, EHMT1, TMEM231, STXBP1, ABL1, QARS1, RFT1, STX7, SCN8A, CHD7, ZBTB18, PTPN11,
WDR19, UNC80, KLHL7, MIPEP, EIF2S3, PYCR1, AP4M1, PTEN

Link: https://www.disgenet.org/browser/0/1/0/C1837501
